sterol binding
Candida tropicalis MYA-3404, Gene Ontology annotations

Binding to a sterol, a steroid containing a hydroxy group in the 3 position, closely related to cholestan-3-ol.

Identifier: GO:0032934
Parent terms: is a steroid binding
Aspect: molecular function
Evidence codes: IEA electronic annotation

Genes annotated directly (2):
- CTRG_02171 (uncharacterized protein): enables, IEA
- POX18 (Pox18p): enables, IEA
